GANODERMANONTRIOL
Homo sapiens, Probes & Drugs

Targets (4):
- HMGCR (3-hydroxy-3-methylglutaryl-CoA reductase): biochemical pActivity 4.78
- ACHE (acetylcholinesterase (Yt blood group)): biochemical pActivity 4.65
- NR1H4 (nuclear receptor subfamily 1 group H member 4): cellular pActivity 5.6
- RXRA (retinoid X receptor alpha): cellular pActivity 5.6
